# Microcephaly

Organism: Homo sapiens
Source: Harmonizome dataset DISEASES Text-mining Gene-Disease Association Evidence Scores 2025
Set type: disease
Association: gene-disease associations from automated text-mining of biomedical literature
Measurement: association by text-mining

OMIM mapping confirmed by DO. [SN]. (Human Disease Ontology, DOID_10907)

Genes (2997):
ASPM, MCPH1, WDR62, CDK5RAP2, CEP152, STIL, CEP135, FOXG1, MECP2, PCNT, CEP63, NDE1, SASS6, CNTLN, TBR1, PAX6, ANKLE2, PNKP, NHEJ1, UBE3A, DYRK1A, EOMES, VPS13B, ZNF335, TUBA1A,
CDKL5, ARFGEF2, LIG4, SLC9A6, PLK4, NBN, TSEN54, MFSD2A, EMX1, IFNAR1, SHH, BCL11B, XRCC4, ERCC8, NIPBL, NES, TRAPPC9, CHD8, RTTN, MAGOH, NDEL1, SLC9A7, MAGOHB, TRMT10A, RNASEH2B,
AUTS2, KNL1, TUBG1, SOX2, ATM, ERCC6, IER3IP1, PAFAH1B1, KCTD13, PQBP1, FMR1, RAD50, RELN, RAB3GAP1, SMC1A, RARS2, EFTUD2, NRXN1, PHC3, KIF11, TUBB2B, ZBTB18, TP53, SATB2, TUBGCP6,
KATNB1, TUBGCP4, SHANK3, TSEN34, KIF2A, WDR73, STAT2, RNASEH2A, BRAT1, NIN, RNASEH2C, QARS1, AXL, TSEN2, SMC3, NEUROG2, PHC1, APTX, SLC2A1, DHCR7, AP4E1, CEP170, AP4B1, H3-3B, NSUN2,
H3-4, IGF1, FOXP2, AP4M1, STAMBP, H3-5, H3C13, SAMHD1, NOTCH2NLB, H3C12, CEP192, SCN2A, CASK, PRKDC, GFAP, OSGEP, DDX11, GAPDH, RAB3GAP2, EXOSC3, MTOR, RBFOX3, BDNF, TUBB3, MBD5,
RAB18, ORC4, TBC1D20, SLC25A19, CEP120, DCX, ARID1B, CUX1, STXBP1, OTX2, AP4S1, TP53RK, SCN1A, CHEK1, DONSON, TUBGCP5, IFIH1, TLR3, NCAPD2, DISC1, VRK1, CEP57, BUB1B, IFNA1, VARS1,
TP53BP1, RAD21, KIF1A, CENPE, ARHGAP11B, SIX3, CEP164, FLNA, CTNNB1, ATRIP, CIT, WDFY3, DNAH8, PHGDH, ACTB, KIF14, KIF5C, RBM8A, CASP3, DYNC1H1, EIF2S3, TRIM8, CDK5, ASNS, AKT1,
GABRB3, EHMT1, ERCC2, BRCA1, EIF4A3, TDP1, CREBBP, RBBP8, TYRO3, IQSEC2, LAGE3, DKC1, SNRPN, FANCA, CNTROB, CHMP1A, ADAR, NCAPD3, CCP110, AKT3, TUBB2A, ADSL, RRP7A, TCOF1, ADAT3,
HNRNPU, TBCD, CHD7, TUBB4A, ZIC2, GON7, ERCC3, PYCR2, ADNP, FANCD2, TSEN15, ATR, RTEL1, EPG5, NEUROD1, GRIN2B, SMPD4, ALB, ASXL3, CENPF, ARL13B, AARS1, PAH, BRIP1, NSD1,
IFNB1, WWOX, CD209, ORC6, PCDH19, DLG4, XRCC6, MYC, KARS1, SMAD9, EP300, NRXN2, POU3F2, ZEB2, PRUNE1, OFD1, CHAMP1, POMT1, UBA5, OLIG2, CNTNAP2, ANKRD11, IRF3, FGF2, CYFIP1,
TTI2, HYDIN, DYM, NUP133, ASCL1, FANCG, CEP295, NARS1, TUBB, COX20, PUS7, DAG1, ISG15, CD4, CD8A, DPM3, PTEN, CDK1, MPLKIP, PVALB, KCNQ2, BICD2, WDR45, MOCS1, FANCB,
NOTCH2NLA, TRAPPC6B, VPS53, COG1, SMARCA4, CNTN4, APP, TBX1, TPRKB, LHX2, COG4, PGAP2, SMARCA2, ERVW-1, KIFBP, PLK1, YWHAE, TUBA8, GTF2H5, UFM1, MMACHC, FANCI, BANF1, GAD1, XPA,
PUF60, IGF1R, TOPBP1, ESCO2, POMT2, TOE1, VARS2, WDR4, DPM1, SLC1A4, ATRX, UBE3B, FGF8, MOCS2, ADGRG1, C2CD3, NLGN4X, SHANK2, PCDH12, RAD51, INS, BRCA2, NEDD1, SNAP29, DPM2,
RABIF, TRAPPC12, XRCC5, GRIN2A, ALG2, CTCF, DNAAF2, TNF, DDX3X, PXDN, CROCC, NCAPG2, IFNG, SCN8A, ALG1, COPB2, TRAPPC11, SYNGAP1, MYT1L, EGF, IL1B, PXDNL, ALG3, TSC2, MED17,
DOLK, ERCC4, EMX2, DNA2, IL6, QDPR, NEUROG1, SRGAP2C, TINF2, KAT6B, PTCH1, POMC, NLGN3, COG8, SOX11, KMT2D, ZC4H2, PIK3CA, MAF, MDC1, XRCC1, BLOC1S2, TRAPPC6A, FANCC, TRAPPC4,
ALG13, KCNT1, LETM1, NGLY1, RHOA, MEF2C, CKB, NUP107, HDAC8, EML1, CKM, CKMT2, CKMT1B, GLI3, PUS3, RSAD2, IGFBP2, KAT6A, NUP37, TRAPPC2, DICER1, COG6, PDHA1, LGALS4, MED13L,
COG7, ACTL6B, IGF2, DIAPH1, SUOX, PMM2, WRN, PCDH10, GLI2, POU5F1, ATP1A3, CDC42, BMP4, CHEK2, TRIT1, KIF7, PIK3CD, PIK3CG, COG5, FANCM, TBC1D24, MAVS, PIK3CB, UFC1, NLGN1,
CDC45, ACTG1, PRRT2, SMARCAL1, SLX4, TELO2, TGFB1, VPS50, SOX9, TRAPPC2L, IFT88, CEP290, POMGNT1, SYN1, CDT1, PSAT1, DLX2, FKRP, CALM3, TBK1, FEZF2, DCLRE1C, DPAGT1, CEP83, CEP97,
NIPA1, AIF1, FARS2, FURIN, CREB1, TBL1X, NCAPH, TBC1D23, MYCN, SCLT1, H2BC21, MAPT, SHOX, WDR81, IRF7, CEP85, NEXMIF, PUS1, MSI1, SOX1, DARS2, GSK3B, HTT, IFIT1, CDC6,
SLC25A22, ALG12, PCDH11X, CDH17, GSX2, SPAST, ESPL1, YIPF5, CTNND2, PPP1R15B, SETD5, ARX, COL4A1, CALB1, ZNF408, SMARCE1, NUMA1, RNF168, DNM1L, RAB6A, IGFBP3, STAT1, NSD2, NELFA, NIPA2,
SLC17A7, TUBB6, ARCN1, MX1, L1CAM, CETN1, PSPH, TBX6, GLI1, IFNL1, NOP10, POC5, SOX10, ZNF30, PAPPA2, WDR47, LMNB1, CACNA1C, CXCL10, PAXX, REST, KDM6A, BCL11A, PLP1, BLM,
PCNA, TMEM11, TRAIP, OPHN1, CALML6, KMT2B, FTSJ1, FXR2, NHP2, TAOK2, CALML4, TUBGCP3, TRAPPC10, CALML3, MAPRE3, FANCL, GDNF, TBC1D32, CALML5, PPP1R35, IGFALS, LSM11, DLX5, S100B, MRE11,
YARS1, DNM1, KIAA0586, FXR1, ERCC1, ERCC5, PARS2, UPF3B, POC1A, KLF4, SLC1A3, TMEM70, GPHN, DDX59, ALG11, CETN2, KDM5C, ELAVL3, CCL5, NEUROD2, TERT, GMPPB, ERCC6L2, SF3B4, KATNA1,
GABRA5, HUWE1, NAA10, ARF1, PYCR1, KMT5B, CACNA1E, CCL2, H2AX, SNCA, PALB2, SERAC1, TRMT10B, HOPX, FGF13, SEPSECS, KMT2A, RAB11A, RAG1, VPS51, CACNA1A, JUN, DLX1, XRN1, SMARCC2,
CGAS, TRNP1, MSX1, SRD5A3, NCAPH2, CTC1, KAT2B, GMNN, SLC6A8, CDK6, NBPF11, FKTN, FGFR3, CAMK2A, POLG, SNX14, METTL5, NBPF12, CASC3, RASA1, CDON, FGF10, SLC19A3, RPGRIP1L, RECQL4,
BIVM-ERCC5, VPS13A, VLDLR, H2AC18, UPF1, SDCCAG8, H2AC20, ATP6V0A2, AURKB, SMARCB1, SMARCA1, MAGEL2, RUSC2, CEP250, GTPBP2, CDK2, MOCS3, KIF3A, FANCE, KATNAL1, SRGAP2, SOX3, IFNA2, BBS4, KCNA3,
NANOG, USP28, TBP, MAP2, WRAP53, MYH14, NLGN2, CKAP2, FOXP1, ATP1A2, EXO1, ZIC1, NOG, CLP1, MNX1, OLIG1, SPICE1, TAF2, SLC16A2, MBP, NFIA, GOLGA2, CEP131, GOLPH3, TUBGCP2,
SMO, MCM5, MFF, TJP1, EIF2AK2, AIMP1, ELP4, TRIP13, EMG1, SCN3A, HSD17B10, RHOBTB2, NARS2, EMC1, GRIA2, CNTRL, OTUD7A, COG3, TH, CHRD, GATA4, WAPL, MAP1B, GABRG3, NSUN3,
CAMSAP3, KCNJ6, NUMBL, PNPO, DOC2A, GNAO1, GTF2I, FGF17, SLCO6A1, SHANK1, CHD3, NSMCE2, LMNB2, KAT2A, FAT4, FGF9, GLRA2, EPRS1, POTEF, FGF4, ETV2, DHX30, HES5, TXNL4A, PPT1,
GBX2, RAB39B, SLC12A5, VPS13D, RAB5A, CEP76, MFN2, AMPD2, KIF24, RNPC3, SRGAP3, POGZ, CNTN6, SVBP, KIF22, PDE4DIP, DOCK6, KANSL1, AHI1, SEMA5A, ATP10A, RPL5, EFHC2, NTRK2, IL10,
BPTF, GRIA1, BTD, PAX2, TBCE, MTHFR, SIN3A, LAMA2, RXYLT1, AGMO, UPF3A, CRIPT, EIF2AK3, SSR4, CDH2, CALB2, TMEM67, ZNF181, FGF3, DCHS1, MZT1, NKX2-1, RFWD3, CUX2, ELP3,
ISL1, MAPK3, NUP85, PARN, OTX1, FANCF, MSMO1, PRKN, WDR45B, NF1, NLGN4Y, LMNA, OCLN, PDS5A, DSCAM, FEN1, NAA15, IFNA17, FTO, MFSD8, MTR, RAD51C, KCTD7, BUB1, UBE2K,
SRY, FGF18, DGCR8, TRMT10C, MDM2, PIGV, NPHP1, FMN2, FABP7, ARHGEF9, SOX5, MMUT, TTC21B, TRMU, IFITM3, PEX7, TEDC1, AARS2, WNT3A, CTU2, DEUP1, PAX3, GJB2, NEUROD6, PIGO,
CDC20, RAD9A, MARS2, ARHGEF6, MMADHC, FOXC1, UPF2, SMN2, CCND2, USP18, GLB1, CYTH1, DLX6, DHX58, RNF113A, LIN7A, SMN1, POC1B, SLC6A1, COL4A2, KCNQ3, RBFOX1, IFNAR2, DISP1, GHR,
PIGY, MARS1, CXCL8, POLR3B, APOE, FGF16, FGF6, FGF5, FGF20, SMARCA5, MIEF2, FGF22, NGF, MED12, ACTL6A, DLL1, SETX, NFKB1, SLC9A9, PLPBP, CHD4, TTI1, NEK2, CCND1, AAAS,
SOD1, SMG1, SURF1, ITPA, PLEKHG2, OAS1, IRF9, PTRH2, EIF4E, GABRD, STAG2, SBDS, CDH8, FGF7, ZNF44, RPS19, DOCK8, TRMT112, ODF2, PARD3, STAT3, AFP, FGFR1, UBE2S, CKAP5,
YRDC, ALDH18A1, PGAP1, ELP2, GDI1, SCRIB, MKRN3, HGFAC, HPRT1, CDKN2A, ZNF302, TOP1, ZNF599, BRWD3, CDKN1C, SRSF1, PTCHD1, LMX1A, SLC35C1, TREX1, ARID1A, CLN6, MTO1, TBL1XR1, TAF6,
JAM3, ACE2, CYCS, KIF2C, LARS2, PLEK, TSPAN12, NACA2, TLK2, PIK3C3, RPL11, DVL1, CARS2, EZH2, HSPA4, ERMARD, UNC13A, ZNF436, PHF6, PINK1, ZNF569, FGFR2, KMT2C, B3GALNT2, SLC32A1,
INSC, NUMB, METTL1, DROSHA, TMEM216, IL2, ZNF629, PPFIA3, PPIL1, ZNF501, DLG3, ZNF763, POLR1D, CAMSAP2, FAM20C, ATPAF2, TAF13, HDAC1, GNB1, PIGA, COX7B, TRMT1, PNPLA8, KCNA2, TGIF1,
IHH, SIL1, PPP4C, SMARCC1, RPS23, TUBD1, CPLX1, WNT1, SCN1B, LIN28A, VANGL2, PLEK2, COG2, RAD17, UVSSA, HCCS, NDP, EN2, TMEM231, FAAP24, FOS, SRCAP, CLN8, NALCN, TBX4,
VPS54, CEP89, HDAC9, AURKA, LAMP1, SNAP25, DIAPH3, DHX37, TERF1, CYB5R3, RAB8A, GH2, GRM5, DMRTA2, UBE2T, PACS1, CEP350, PDGFRA, ASH1L, KIF20B, GTF3C3, ALG6, SMG6, EIF2B5, LIG1,
EXOSC8, IFNA13, PAGR1, BRPF1, SETD1A, MPI, SRC, IL1RAPL1, POMK, MSX2, EIF2B1, CCNA2, XBP1, PSEN1, PITX3, PCM1, ZNF81, RPL10, LSM2, H4C6, TCTN3, ARHGEF7, IFIT2, ALKBH8, DVL3,
ARHGEF2, GABRB2, ESCO1, ANK3, DCTN1, GABRG2, SMC5, DMD, TAF1, CEP41, APEX1, IFNA4, KANK1, CDKN1A, PPP2R5D, GAS6, CYFIP2, SH2D3A, DNM3, PTF1A, RERE, AGO2, SEZ6L2, FOXA2, STX1B,
GDAP1, TMX2, MCM4, PIGT, GPHRB, ALKBH1, C9orf72, CCNB1, IFNA8, DPF2, SLC19A2, OAS2, MAD2L2, CHD1L, YARS2, FBF1, CANX, PARP1, KPTN, EIF2B3, MTFMT, POLR3A, LIG3, NTNG2, PRODH,
USP9X, PDHX, SMG9, CLN3, TMEM165, BCL2, PTPRZ1, IFNA6, FCGRT, VAMP2, AP3B2, TARDBP, POU3F3, NR2F1, FN1, SNRPB, DNTT, IFNA7, EARS2, IFNA14, SARS1, ATF6, PYCR3, PRKACA, CACNA1B,
IFNA5, PTPN11, PRKACG, LMBRD1, ERN1, DEPDC5, IFNA21, LHX6, GZMM, MOSMO, SETBP1, TPK1, CFTR, UNC80, LHX1, ZMPSTE24, IFNA16, CH25H, CKAP2L, GJA1, IFNA10, TRMT5, NDN, ZUP1, PRKACB,
MRPL40, DDB1, RAG2, RUNX2, NOP2, SPG11, AKAP9, ERVFRD-1, BMP7, CPLANE1, DMRT3, TRAPPC3, HESX1, GRIA3, SGCE, POMGNT2, LRRC45, GNPAT, ADARB1, KIF4A, LARP7, CEP55, EIF2AK4, ALG8, SYN2,
SMC4, RPTOR, CLIP1, CEP19, ARHGAP31, IFNL2, UFL1, GRIK5, TLR7, CASKIN1, LRRK2, ROBO3, HUS1, CTSD, NR2E1, TFRC, KMT2E, GCDH, KIF1C, KATNAL2, TLR4, CLSPN, CDK19, NBPF15, ELP6,
TSR2, DHH, POLA1, SGO1, IARS1, RMND1, ATXN3, JAG1, EFNB1, KCNA1, PFAS, BBS1, FCGR3A, FBXL4, WDHD1, FOXL2, BUB3, MCM7, SYNJ1, BAZ1B, IL4, MRTFA, GAMT, RHEB, DNM2,
CFL2, CFL1, NTRK1, EXT1, LRP5, RANBP1, TMEM87B, GOLGA1, THOC6, NOTCH2, TCF4, SEMA3A, SLC13A5, SETD1B, SPR, EEF1A1, TMEM107, TRMT2A, TRNT1, PHF10, ASXL1, FAM111A, DCAF7, KIF26B, GJA5,
IFT140, SYP, GH1, CLDN5, MORC2, GATAD2B, NPHP4, SPOUT1, DPF1, CTU1, EOGT, PIGG, FCGR3B, MTHFS, EGFR, TGOLN2, GABRA1, GJA8, NPC1, STMN2, NEIL1, ATF4, SLC6A3, NKX2-2, GABARAPL2,
ERV3-1, UQCRC2, NODAL, KIRREL3, KIF26A, HSP90AB1, TOP3A, TYW1, NCOR1, VPS4A, BUD23, NBPF10, NPAS4, RNF8, PTPRC, RND2, HAUS6, SYT1, GRIK2, ALG14, HSPA5, CRKL, TANGO2, NFIX, TDP2,
MUS81, WT1, CSH1, TARS2, SPG7, MRPS22, SUFU, AFG3L2, TUBE1, VSX2, MAPK1, DNAJC21, LIMK1, NLRP3, TECPR2, CSH2, MERTK, MIEF1, EXOSC2, CDC25A, FZR1, HARS1, TUFM, WNT7A, FAM20B,
LZTR1, GAP43, H4C7, DVL2, CASP1, LIF, NCAM1, ARHGEF15, SRPX2, UFSP2, ADAT2, TMTC3, TKFC, LRP8, MTRR, TCF20, PHF21A, TRRAP, CCNL2, TFAP2A, MKS1, IMMP2L, RHOG, CHD2, LOX,
CETN3, E2F1, COASY, RFC2, DDRGK1, GNRH1, ALMS1, SPO11, SV2A, ZNF674, OCRL, EIF2S1, YPEL3, ELP1, IKBKG, PGAP3, HSP90AA1, INTS1, CAMK2G, BRD4, CCL4, VPS52, CNTN2, ZDHHC14, EGR2,
ZNHIT3, DHCR24, ST3GAL5, GORAB, GLDC, TRDMT1, AP3D1, IFITM1, IFT20, MYO5A, FAAP100, SLC17A6, SST, APBA1, SBF1, XRCC2, DARS1, FZD4, CEP44, NRXN3, DGUOK, DNAJC3, PLA2G6, AP1S2, TRIO,
ARHGEF1, ITSN1, CUL3, STX1A, FIS1, EVC2, SH2B1, AIMP2, PI4KA, OCA2, ANK2, ADA, CCNA1, BIN1, VCL, MFN1, FOXD4, HHAT, BCKDK, GALC, SPAG5, RAB3A, GABBR2, TUBA4A, VDAC1,
TWNK, GRIN1, NR4A2, EIF4G1, EIF4A1, HCFC1, NTN1, IL1A, GPT, AKNA, SIRT1, CSMD1, PRSS57, DLGAP2, EXT2, TTBK2, MED10, CAMK4, RETREG1, NOTCH1, PSMD12, CTBP1, SLITRK1, MSI2, CCL3,
CD19, TMEM14B, SOS1, CEP72, EXOC8, MYOM2, TMEM41B, CS, PAPOLG, TBX2, NTNG1, HIRIP3, ASPHD1, WARS2, RNPS1, SLC2A3, SNX3, EIF4A2, ZNF526, EIF2B4, MPDU1, DOCK1, IL18, SALL1, PSEN2,
RICTOR, ROBO1, SLC25A12, FUS, ACP6, MARF1, LRP2, IBA57, GIT1, CCDC88C, POLI, ZW10, TBX5, KIAA0753, BCAP31, CORO1A, PSMB1, FBN1, AFF2, ICAM3, CLASP1, HNF4A, PEX5, ZNF519, KIFC1,
PHF8, PRKD1, EYA1, ESX1, UNC13B, USP7, PCDH18, LHX3, ACO2, FBRSL1, CCR5, GTF3C1, HDAC2, DLG1, CSNK2A2, CLCN4, HDAC6, DYRK1B, EIF2B2, C2orf69, GTF2IRD1, GLE1, ATP5F1E, NBAS, CTRL,
HSPG2, WAS, OXT, IFT172, USP8, POLL, TCHP, DPP6, VPS13C, CDH1, DNMT3A, DYNLL1, ADARB2, PNKD, DIP2C, COMT, RCC1, ARSA, CUL4B, OSGEPL1, RPS6KB1, NSUN6, SEH1L, SFI1, PORCN,
TOP2A, TLE4, FRMD4A, ALX4, DNMT1, PRPF8, SQSTM1, GINS1, ATG5, GPC5, PITX2, ACAD9, NSDHL, ADGRL2, TRAPPC8, DNAJC5, GPSM2, CEP170B, SMG8, EHMT2, CYP26B1, DEAF1, CXXC1, LARS1, NKX6-2,
WNT7B, MANF, PRORP, GOLGB1, IL17A, AGFG1, TUSC3, YY1, RBPJ, IRF5, RPS6, PCDH17, CAMK2B, GABRB1, KIF23, SLC25A42, PIGL, DMRT1, REV1, TMEM237, PTTG2, GTF2E2, WDR5, PRL, MEIS2,
DRD2, TCTN2, PEX13, BTRC, CSF3, LMX1B, ARL6IP1, UBR4, COL2A1, PABPC1, SLX1A, PRDM15, CXCL9, OGG1, PYM1, PAXIP1, MAU2, SRGAP2B, RNF2, PIGW, ICE1, SLC35A1, SEC61A1, AR, PCDH15,
COX15, SPOCK1, ZFPM1, HMGA2, NT5C2, HIF1A, SKP1, NOVA1, ATOH1, HAUS8, ITPR1, CNP, RORB, NEK1, RBBP4, CLMP, MARCKS, RCOR1, ANLN, RARS1, SMPD2, HOOK3, MAPKBP1, TCTN1, STAG1,
METTL3, KIF5A, FIGN, EEF1A2, SGPL1, SYN3, FLNB, IFI27, RPS6KA3, CDH7, IFNGR1, ASXL2, TPP1, RAB2A, NPC2, PC, JAK1, HDAC4, RCAN1, RGN, MRPS34, KAT5, PIBF1, COL1A1, ARF3,
SYT2, SC5D, DNAJC12, CDK13, UPB1, GFM1, DDB2, EXOC7, ARHGAP11A, PLEKHG6, INPP5K, CLTC, IRF6, NUFIP1, LGR5, RAPSN, MED13, SLBP, EEA1, GRM7, GARS1, PIK3R2, DYRK4, OASL, SLC1A2,
USB1, INSR, CRK, IFI44L, REEP1, SP8, PTCD3, CC2D2A, RAD23B, WFS1, SLIT3, ZNF41, HMGCR, SOX6, CXCR4, RABGAP1, NFIB, WARS1, DIPK2A, GPHRA, ELAC2, AUP1, RINT1, DCLK2, CDKN1B,
HOMER1, TRIP11, ELAVL4, WNT5A, GAS1, DDC, CHD1, GRID2, DNAAF4, MPV17L, DCDC2, DOCK7, STT3B, FMO5, RECQL, TIPRL, UBR1, PCDH8, GRID1, GFM2, YME1L1, IFT80, AGTPBP1, MAPK8, KIF2B,
CDK4, ATP7A, DGCR2, NUP93, TBCK, INTS8, NPAP1, PLAA, PAPPA, PIGC, CCDC14, BBS9, ARF4, BECN1, CSNK2B, OTUD6B, RUNX1, NPY, ATG9A, RANBP2, ZNF423, PPFIA1, CAMSAP1, CELSR1, SDHA,
BBS7, TRIM25, CLN5, HNRNPH2, GYPC, MAPRE2, SLC25A13, CDH20, COPB1, CYP26A1, SLC25A46, BDP1, AGRN, TSC1, VPS11, PIGK, AASS, DLK1, CNKSR2, ULK1, TASP1, PRKAB2, OGDHL, SIX6, CSF2,
HOXA2, NAA20, RMI1, RSPO1, CBS, ALPP, ADCY5, VAPB, SEC24D, ATXN3L, FOXH1, THOC2, HDAC3, CLPB, TENM3, PCGF5, CEP104, CACNA1G, IRF1, KIF21B, CSNK2A1, KDM5B, CDH9, SLC25A15, PTH,
PTS, DYNLT1, ROBO2, ALDH3A2, BCL2L11, UBA2, PRIM1, CDKN3, SH2D3C, INCENP, PCYT1A, PURA, CDKAL1, DTYMK, GFER, MYOD1, MPP3, RPS14, CD44, TLR2, HIVEP2, EFNB2, LYST, THOC1, TPPP,
PCDHA9, SPTAN1, STT3A, PTBP1, UBE2A, TRAPPC1, ZMYND11, TMLHE, ZFPM2, DNAJC19, TUBG2, EPC2, RIC1, ALPL, HOXB4, MX2, ALDH7A1, CENPA, NUDC, ITIH4, URM1, MAGT1, HS3ST5, MED23, GAD2,
TIPIN, TUBB8, NEIL2, PRPF31, ATP13A2, COQ9, QRICH1, ZBTB11, PYDC1, SLC25A20, SLC12A2, STING1, AGPS, PANK2, FBXO11, BCL9, ICAM1, SMAD4, TUB, YY1AP1, GSX1, POLR2A, CLEC4M, KIF17, CD34,
VAMP7, BACE1, DHDDS, TMEM161B, HES3, NKX2-5, ATP5F1A, NADK2, PGK1, RAB3IP, KALRN, CINP, CHKB, AXIN1, VCP, WASF1, CASP9, DKK1, RNASET2, PRPF4, PIGH, LHX4, DGCR6, ZNF711, WIPI1,
RNMT, FZD9, RAD23A, NUP205, NBPF14, NSUN4, ATL3, PGM1, POLM, PIGP, PIGQ, BTG2, IGHMBP2, LAMP2, SP7, BHLHE22, PUM2, POLR1A, GNAS, MPDZ, METTL14, CD68, UBE2QL1, EEF1D, ARNT2,
CAV1, VAPA, H1-0, PNPLA4, TIMM50, NEURL4, LRP6, PIK3C2A, EXOC6B, LBR, CUL1, CP, PDS5B, KIF3B, B9D1, E2F4, ASPNAT, IGF2R, POU1F1, INVS, MICU1, TENM1, SEC13, LHX5, BAX,
EGR1, CDH10, LMAN1, ALDH4A1, NDC80, MZT2A, EXOSC9, RRM2B, ZFYVE26, DLD, SOX17, PCDHGC4, SMAD2, GABARAP, FBLN7, RING1, CDIPT, IFI6, PCDH7, EFNA5, PIGM, DDX3Y, CHRNA4, MAP2K2, UQCRFS1,
ZIC4, B3GLCT, ANO3, ELN, DAZAP1, GREM1, DAXX, USP27X, FBL, ALPI, IGFBP5, TYK2, HMMR, XPO1, DENND5A, RYR1, SLC35A2, PSMD5, ATXN2, PPARG, LRFN5, PFN1, ESR1, AGAP1, OGT,
ECHS1, ARHGAP32, COX4I1, CDK5R2, NUP188, EPHA1, RAD52, IARS2, SCN9A, CXCL1, KCNAB2, NSUN5, SUMF1, PAICS, UNG, GABARAPL1, ZBTB20, YBX1, GHRH, LAMC3, CC2D1A, KRABD4, SEPTIN2, CTNNA1, CCNK,
PRKCZ, SLC25A1, EXOC4, CDK5R1, AOX1, TACO1, CBL, CCNG1, LHX8, ARF6, DHFR, GCNT2, KDM1A, COL6A2, EPO, RAB23, BST2, SAMD9, PTTG1, TMPRSS2, CARS1, ASTN2, TWIST1, TIMELESS, BCS1L,
RNF169, GOSR1, IL15, CDC25C, CDC27, VAMP1, PPFIA2, HIBCH, AKAP1, VIP, FOXM1, DACT1, HS3ST6, PPFIBP1, GTPBP3, IKBKE, MYH10, DLGAP1, HNRNPC, IGFBP1, NBEA, SOX4, BBS2, DPYD, TUBB4B,
TICRR, ZNF212, MAP1LC3B, LAMA1, TEPSIN, CRBN, MYH11, TUBB1, RABL2B, SUB1, UIMC1, ZPR1, STX6, ARHGEF10, SACS, BHLHA9, NSMCE4A, SETD2, SPNS1, LRPPRC, GPR161, FOXD3, ACBD5, GDAP1L1, FOXJ1,
ARID2, GJC2, INPP4A, KIF18A, IRX3, IQCB1, NDUFA9, ECT2, RAD18, BCCIP, FRMD7, RPL26, NSMCE3, HNRNPA1, CASP8, SARS2, VRK2, RPS17, MAN2C1, TERF2, GLIS3, RIMS3, FOXO1, KCNJ11, DPYSL2,
SLC7A5, EN1, GNAL, KCNMA1, CXCL12, CALR, STAT5B, PDXDC1, DYRK2, PARK7, SLC25A4, H2BC4, MAOA, PALMD, ABCC8, TNFRSF1A, GRB2, LARGE1, WDR26, SUCLA2, ALDH6A1, HBS1L, ALS2, ZIC3, H2AZ1,
ATP6V1A, TSPAN16, MRPS16, KCNJ10, NDUFAF1, IRX6, SEC24B, PEX10, MPV17, SLITRK2, MMP9, APLF, WNT3, DHX8, SDHB, GATA6, NKX6-1, PTPN23, UBTF, AGO1, FBRS, TRIM28, DLG2, LONP1, MAP2K1,
SLC6A4, RAI1, FOXO3, RTN3, IFNLR1, ATG7, EIF2S2, COX10, CDC16, HNRNPK, IFI16, MEIG1, GATA1, CNNM2, DHPS, NEFL, LEP, ERC2, CEP68, FSIP1, EPHB2, ST3GAL3, MICOS13, DRC8, ATL1,
ERAL1, NCAPG, DCLRE1B, MYB, NDUFV1, BICDL1, RPGRIP1, CLTCL1, CNTF, CTCFL, RPL35A, CPLX3, MYD88, PIGB, NUBP2, PPARGC1A, PNPT1, KDR, CHP1, CHAT, STX18, SYNE1, SYNE2, DENR, WHAMM,
SEC24C, QPRT, CDK8, WDPCP, HAND2, PRKRA, DYRK3, RNF13, SYNJ2, NOTCH2NLC, FLRT1, MRPS2, ZC3H14, XYLT1, MYSM1, YIF1B, DYNC2H1, CRP, BCL2L1, RIMS2, BMP2, ATOH7, FAR1, SMCHD1, GATA2,
VWA3A, ALYREF, WASL, NTF3, DBX1, RHO, NEDD4, CHCHD2, KIF15, MAP2K7, PAX9, EEF2, PUS10, PSMG2, CDC25B, NRG1, RAC1, EPM2A, NUCLEOLIN, TTC19, NPHS1, ERBB4, DGCR6L, TARS1, DDX6,
ZNF804A, NPRL3, CUL4A, WIPI2, PEPD, CAPRIN1, ARVCF, NSRP1, THAP1, TYW2, SRRT, MACF1, MVK, NDUFS2, INO80E, BBS12, AMH, RIMS1, NTAN1, KCTD3, TLK1, DPYS, TRIP12, RPS24, TACC3,
STAM2, CWC22, USP1, MAOB, PRIMPOL, DDX1, INPP5E, LMBR1, BCKDHB, SPTBN2, BRAP, ATAD3A, MDFIC, PROP1, BCAS2, KCNH1, NR2F2, RTL1, TUBA1B, NUP160, CLPP, EIF4EBP2, CSTB, CHTF18, SLIRP,
NPHP3, ALKBH5, VCX3A, SELENOI, MED12L, AXIN2, THG1L, GJB6, HERC2, GRIN3A, CDH19, TOMM20, NDUFB8, CHRNB2, HSPA8, MAST3, REL, STUB1, COQ8A, MYCL, VPS35, BBC3, PROX1, H2BC1, CRX,
NCBP2, NECTIN1, HSD17B4, GORASP2, NDUFV2, CTTNBP2, SEMA3C, LEMD3, TOR1A, CXCL11, SHROOM4, PTCH2, NACC1, KCNB1, DNMT3B, CNOT1, SLIT1, AVP, RPGR, NDUFS4, ELAVL2, MAG, VPS16, HROB, SLC18A2,
FOXP3, KIF20A, ATF3, H2BC3, SYCE1, KCNC3, UROD, CDH5, SUMO1, CNTN5, KIFAP3, TRAPPC5, NPHS2, TRAPPC13, RFX7, MCF2, SS18L1, IQSEC3, SPART, XAB2, FOLR1, UFSP1, MRPL12, ATP6V0C, ZNF292,
NEDD4L, COLQ, TRUB1, TCP1, SCN7A, PREPL, ANXA5, VIM, TLR9, PLCB1, CBX5, ACHE, FLVCR2, HEPACAM, DNAJC6, PDXP, EFS, GRIN2D, IFIT3, IL7, GADD45A, PIAS4, EXOC6, MED11, NDUFB11,
H2BC15, KIDINS220, ZNF148, MOGS, HNRNPA2B1, ETFDH, EME1, YKT6, IFT122, LEMD2, ZNF182, ETHE1, SUGCT, TET1, TMEM242, OBSL1, COQ4, EBF3, TFAM, NDUFAF6, SIM1, ITGAM, EMD, ERCC6L, POLR3E,
DHX9, RP1L1, GCH1, SMYD3, DPY30, PNMA3, CENPS, TEDC2, H2BW1, GLUL, NBPF1, HINFP, RRN3, FAM107A, ALPG, H2BW2, RIPK1, COPS5, UGDH, PSMA3, PDGFRB, PIAS1, GRIK4, MAST2, ATG16L1,
GOSR2, NME7, RB1CC1, PIWIL1, PDCD6IP, IRF2BPL, FREM1, MAP9, H2BC5, H2BC9, MEAF6, TLE6, ID2, AHDC1, DDIT4L, RNF216, SOX7, PTPRD, TTR, ALX1, NEK9, USH2A, TXN, NAGLU, ERC1,
TTN, CHRND, TBL1Y, FAAP20, H2BC11, OPA3, SMAD3, LLGL1, VAX1, ACADVL, FIG4, FXN, KRAS, RB1, PARL, STAG3, CCDC88A, CYP26C1, SLC25A53, CRELD1, CFAP53, ABCA4, TSHZ1, STN1, CCDC32,
H2BC13, SHMT2, RPH3A, CRH, SLC6A9, CRPPA, H2BC18, LAS1L, ANG, STAM, H2BC14, SFXN4, ANOS1, MTMR10, DOK7, H2BC17, HNF1A, ADD3, MMAA, NR5A1, DMRT2, PPIA, PEX11B, CHL1, MEF2A,
AIM2, AMT, CDH18, LRRC4C, NPAS3, C16orf54, SCN4A, NUP153, ARL5B, HADH, CHRNB1, HNRNPDL, STRA6, ENO2, KIF1B, STX5, PECAM1, TUBA3D, BICRA, GPRIN2, OR14I1, ATMIN, PCDH9, SMARCD1, WASHC4,
DHFR2, PHOX2B, KCTD17, SZT2, TMC6, MBNL2, INF2, FBXO45, AGO3, PARD6A, CSPP1, LEF1, GCG, FKBP10, CRYZL1, GPAA1, CBY1, RABL2A, PEX6, SEPTIN7, INSYN2A, ACSF3, PRPF3, IL3, SLC25A32,
SCFD2, JMJD6, EIF4ENIF1, DDX39B, SNTG2, CX3CR1, SRSF2, RAD54L2, HDLBP, POU3F4, ACAN, PRC1, WDR37, ADCY10, CRADD, NEDD9, SRRM4, EFEMP2, RBFOX2, CBLN2, NRP1, RPA1, HYLS1, HECW2, IFT54,
IRAK1, STMN1, CEP162, LAMB1, NONO, TK2, PIEZO1, ZCCHC8, FA2H, PPP2R1A, ZNF672, NDUFAF5, ZNF462, SRR, SERINC1, NUP98, DHODH, DCAF17, GLRA3, TNKS, C4A, FRAS1, BMERB1, G3BP1, EPHA4,
PIDD1, EDNRB, SNRNP48, MCM6, PCBD1, GUK1, TUBA3E, SSBP1, JARID2, GARNL3, NDUFAF2, BOLA2, TBX22, RRM2, ZNF407, TGFBR1, PTBP2, MYH6, SNU13, PFN3, RFX1, ETFA, USP54, BOLA2B, H2BC12,
TRAK1, PDHB, CDCA5, IL13, ACE, B4GALT1, CELSR3, MTERF4, DOCK4, MED27, BBS5, KIF13B, RAB27A, GORASP1, NAPA, NNAT, KATNBL1, MAP7, LDLR, GTPBP1, DNMT3L, OPA1, B2M, ZNF2, ALDH1A2,
ISCA2, ZSWIM6, CBLN1, NTHL1, GGA3, AP1S1, CLCN2, PRDM16, GPATCH3, MNS1, TCF7L2, ARHGAP1, PSMB8, UNC5D, NEFH, MMP23B, NDUFS8, L2HGDH, STS, ALDH1L1, SNAI2, IMMT, RBM15, PIWIL4, SELENON,
CAMKMT, SV2B, PRDM8, CCDC138, PARP2, IST1, PRF1, RPL32, RBBP5, HIRA, SNRNP200, RFX4, FGD1, IFNL3, USP6, TRAF3, TMTC1, ATP6AP1, ALDH5A1, RAB10, LNX1, RBSN, GHRHR, RIN2, WDR19,
RGS6, LEFTY2, EIF2AK1, ELAVL1, HSPA9, NHLH1, BMPR1A, SDHC, SMCO1, SGCA, TTC5, PEX19, CRB2, VTN, MYO7A, MRTFB, TRAF6, PLEKHM1, MARCHF5, SLC18A3, SHOC2, APOC3, PIK3R1, EIF3F, MCM10,
NOTCH3, TOP2B, GPT2, USH1C, WNT2, CHRNA2, SRP54, FLNC, GFPT1, ARHGAP33, GRIP1, SNRPE, CSF1R, CLASRP, GATM, BBS10, YTHDF1, BRAF, HOXB1, MAZ, ARF5, RAB33B, SUPT16H, DCLK1, MPP2,
OAS3, FYN, NUCB1, MAGI2, GMDS, FRMPD4, DTNBP1, SLIT2, ATF5, ECEL1, RAB1A, SEC23B, GLS2, PET100, ALDOA, MTCH2, FOXRED1, TCEA2, OGDH, VIPR2, PLEC, PPP1R15A, TLE1, REC8, NGFR,
GMPPA, EDEM1, STAU2, SNIP1, COQ7, GUCY2D, SHTN1, GLS, TRMT6, LOC112694756, DRD1, PKD2, ZWINT, PELO, SPTLC1, LUZP1, TSFM, CACNB4, CACNA1H, OSR2, PPP1R9B, SLC5A6, WDR35, CFAP52, SAMD9L,
CCDC77, TRAT1, CD163, ATXN2L, IFT27, GZMB, COQ8B, DLL3, AIRE, BRCC3, CLDN1, VWA8, GTPBP4, NDUFA8, NETO1, PAK3, CACNG2, ASH2L, MRPS25, GABBR1, ZCCHC14, ADGRV1, SLC9A1, POLG2, SMAD6,
NDUFS1, RECQL5, PCCA, KIF16B, CPT2, FILIP1, MBTPS2, ATXN7, CTBP2, ALDH1A3, MAST1, TAOK1, SLC2A2, PUDP, MAP1S, FOXE3, APAF1, HAX1, CX3CL1, KCND3, EFHC1, PEG3, GALR1, MCM3, ETAA1,
PRNP, COQ6, ITGAX, ANAPC1, FLVCR1, PCGF3, MDM4, PAX7, RCBTB1, GLRB, SLC52A2, CD200, WEE1, ID4, TYR, NTF4, NRROS, GABRA2, SYCP3, HES6, CPEB4, GOLGA6B, PPIAL4F, TMEM119, RPS6KB2,
NAGA, NDUFS7, PMAIP1, PCYT2, IFI44, FBXL18, THUMPD1, DMXL2, TXNRD2, ENTPD2, CDC5L, FZD3, ATXN1, NDUFS3, FIBIN, ABCD4, ROGDI, KDM6B, PMPCB, PMPCA, RPA2, CD81, EXOC2, PLXNA4, GMNC,
GOT2, ADCY3, HRAS, DLL4, IVD, PRICKLE1, TRPS1, RIPK4, C19orf12, DHX15, MYRF, SLC25A16, ORC1, NRCAM, STAMBPL1, SLC24A5, RDH10, DNAH11, GABRA3, PACS2, RBM10, BICD1
